# melancholic depression

Organism: Drosophila melanogaster
Source: Alliance of Genome Resources disease annotations
Evidence codes: IEA electronic annotation

A major depressive disorder characterized by near-complete absence of pleasure.

Associated genes (7):
- ACXB (Adenylyl cyclase X B): implicated via orthology, IEA based on ADCY7 (Hsa)
- CG32305 (uncharacterized protein): implicated via orthology, IEA based on ADCY7 (Hsa)
- ACXD (Adenylyl cyclase X D): implicated via orthology, IEA based on ADCY7 (Hsa)
- ACXC (Adenylyl cyclase X C): implicated via orthology, IEA based on ADCY7 (Hsa)
- Trhn (Tryptophan hydroxylase neuronal): implicated via orthology, IEA based on Tph2 (Mmu)
- Ac76E (Adenylyl cyclase 76E): implicated via orthology, IEA based on ADCY7 (Hsa)
- ACXA (Adenylyl cyclase X A): implicated via orthology, IEA based on ADCY7 (Hsa)

Further genes annotated to more specific terms (1):
Rdl

Identifier: DOID:1595
Synonyms: clinical depression; endogenous depression; major depressive disorder with melancholic features; melancholia; melancholias
Parent terms: is a major depressive disorder
Child terms with annotated genes: postpartum depression (2)
